GO term: UMP salvage
Species: Schizosaccharomyces pombe
Database: Gene Ontology annotations
Description: Any process which produces UMP, uridine monophosphate, from derivatives of it (e.g. cytidine, uridine, cytosine) without de novo synthesis.
Identifier: GO:0044206
Synonyms: UMP biosynthesis via nucleoside salvage pathway; UMP biosynthetic process via nucleoside salvage pathway
Parent terms: is a UMP biosynthetic process; is a pyrimidine ribonucleotide salvage
Aspect: biological process
Evidence codes: IEA electronic annotation

Genes annotated directly: involved in, IEA (6):
- urg2 (uracil phosphoribosyltransferase)
- urk1 (uridine kinase/uracil phosphoribosyltransferase)
- yfh7 (uridine kinase)
- SPOM_SPCC965.14C (cytosine deaminase)
- uck2 (uracil phosphoribosyltransferase)
- SPOM_SPAC1B3.01C (uracil phosphoribosyltransferase)
